# NONHSAG041645

Organism: Homo sapiens
Source: miEAA, NPInter mature

microRNAs (52):
- hsa-miR-216a-3p
- hsa-miR-204-3p
- hsa-miR-374a-3p
- hsa-miR-129-5p
- hsa-miR-374b-3p
- hsa-miR-4644
- hsa-miR-211-3p
- hsa-miR-3167
- hsa-miR-186-3p
- hsa-miR-30d-3p
- hsa-miR-185-3p
- hsa-miR-188-3p
- hsa-miR-6893-3p
- hsa-miR-1249-3p
- hsa-miR-221-3p
- hsa-miR-30b-3p
- hsa-miR-3064-3p
- hsa-miR-3184-3p
- hsa-miR-132-3p
- hsa-miR-493-5p
- hsa-miR-423-5p
- hsa-miR-149-3p
- hsa-miR-208a-3p
- hsa-miR-3681-3p
- hsa-miR-4306
- hsa-miR-488-3p
- hsa-miR-219a-5p
- hsa-miR-876-5p
- hsa-miR-6504-3p
- hsa-miR-454-3p
- hsa-miR-22-3p
- hsa-miR-410-3p
- hsa-miR-6866-3p
- hsa-miR-382-5p
- hsa-miR-495-3p
- hsa-miR-1251-5p
- hsa-miR-212-5p
- hsa-miR-106b-3p
- hsa-miR-299-3p
- hsa-miR-33a-3p
- hsa-miR-491-3p
- hsa-miR-30e-3p
- hsa-miR-144-3p
- hsa-miR-181b-3p
- hsa-miR-370-3p
- hsa-miR-3118
- hsa-miR-379-3p
- hsa-miR-490-3p
- hsa-miR-139-3p
- hsa-miR-208b-3p
- hsa-miR-154-3p
- hsa-miR-5688
